microRNA set: regulation of cation channel activity
Species: Mus musculus
Database: miEAA, miRPathDB GO Biological process mature

microRNAs (3):
mmu-miR-151-5p, mmu-miR-16-5p, mmu-miR-1912-3p
